microRNA set: AC016907.3
Species: Homo sapiens
Database: miEAA, NPInter mature

microRNAs (1):
hsa-miR-106a-3p
